# SULTOPRIDE

Organism: Homo sapiens
Source: Probes & Drugs

Targets (8):
- ADRA2B (adrenoceptor alpha 2B): biochemical pActivity 5.0
- ADRA2C (adrenoceptor alpha 2C): biochemical pActivity 5.35
- DRD2 (dopamine receptor D2): biochemical pActivity 7.96; cellular pActivity 8.2
- DRD3 (dopamine receptor D3): biochemical pActivity 8.42; cellular pActivity 8.2
- HRH3 (histamine receptor H3): biochemical pActivity 4.66
- HTR2B (5-hydroxytryptamine receptor 2B): cellular pActivity 5.89
- KCNH2 (potassium voltage-gated channel subfamily H member 2): biochemical pActivity 5.46
- SLC6A4 (solute carrier family 6 member 4): biochemical pActivity 5.03
